# Charcot-Marie-Tooth disease type X

Organism: Rattus norvegicus
Source: Rat Genome Database disease ontology annotations
Evidence codes: ISO sequence orthology

A Charcot-Marie-Tooth disease that has material basis in X-linked inheritance of a point mutation in the connexin-32 gene.

Genes annotated directly (4):
- Aifm1 (apoptosis inducing factor, mitochondria associated 1): ISO from ClinVar PMID:25640679
- Drp2 (dystrophin related protein 2): ISO from ClinVar PMID:25741868
- Gjb1 (gap junction protein, beta 1): ISO from ClinVar PMID:10071100
- Prps1 (phosphoribosyl pyrophosphate synthetase 1): ISO from ClinVar PMID:16199547

Further genes annotated to more specific terms (2):
- Sbf1 (SET binding factor 1)
- Pdk3 (pyruvate dehydrogenase kinase 3)

Identifier: DOID:0050542
Synonyms: Charcot-Marie-Tooth neuropathy X; Charcot-Marie-Tooth, X-linked
Parent terms: is a Charcot-Marie-Tooth disease
Child terms with annotated genes: Charcot-Marie-Tooth disease X-linked dominant 6 (1); Charcot-Marie-Tooth disease X-linked dominant 1 (3); Charcot-Marie-Tooth disease X-linked recessive 5 (1); Charcot-Marie-Tooth disease X-linked recessive 4 (1)
